Organism: Homo sapiens
Source: DisGeNET, all sources
Class: Neoplastic Process

Score 0.1 to 0.3 (8):
- RET (ret proto-oncogene)
- PHOX2B (paired like homeobox 2B)
- ASCL1 (achaete-scute family bHLH transcription factor 1)
- BDNF (brain derived neurotrophic factor)
- EDN3 (endothelin 3)
- GDNF (glial cell derived neurotrophic factor)
- KIF1B (kinesin family member 1B)
- MYO1H (myosin IH)

Score below 0.1, mostly text-mined (49):
MYCN, ALK, CCND1, BCL2, CD44, GAPDH, TH, TP53, ACTB, ADRB3, CD58, CRH, CUX1, ERBB3, EWSR1, FGF8, GAP43, HCLS1, HIC1, IL2RB, INSM1, ITGA5, ITGAV, LGALS3, NCAM1,
NGF, NPY, NTRK1, NTRK2, PCNA, LGMN, PTHLH, SLC2A1, SST, TAC1, TCF3, TNFRSF1B, UCHL1, VIP, KHSRP, FUBP1, PDLIM5, WASF3, UTS2, PSIP1, KDM1A, SIGLEC7, UQCC2, GALP

Disease: Ganglioneuroblastoma
UMLS: C0206718
